Organism: Mus musculus
Source: miEAA, miRPathDB GO Molecular function mature

microRNAs (6):
mmu-miR-182-5p, mmu-miR-25-3p, mmu-miR-2861, mmu-miR-466b-5p, mmu-miR-466c-5p, mmu-miR-466o-5p

microRNA set: zinc ion binding
